GO term: cell tip
Species: Candidozyma auris
Database: Gene Ontology annotations
Description: The region at the end of the longest axis of a cylindrical or elongated cell.
Identifier: GO:0051286
Synonyms: cell end
Parent terms: is a cell pole
Child terms with annotated genes: plasma membrane of cell tip (8); growing cell tip (18); non-growing cell tip (3); mating projection tip (20); cell cortex of cell tip (27)
Aspect: cellular component
Evidence codes: IEA electronic annotation

Genes annotated directly: located in, IEA (24):
B9J08_000269, B9J08_000417, B9J08_000444, B9J08_000485, B9J08_000492, B9J08_000510, B9J08_000631, B9J08_000984, B9J08_001457, B9J08_001780, B9J08_002401, B9J08_002544, B9J08_003611, B9J08_003828, B9J08_003883, B9J08_004116, B9J08_004233, B9J08_004569, B9J08_004936, B9J08_005213, B9J08_005331, B9J08_005346, FKS1, GLC7

Further genes annotated to more specific terms (41):
ACT1, B9J08_000067, B9J08_000131, B9J08_000384, B9J08_000473, B9J08_000561, B9J08_000587, B9J08_000748, B9J08_000810, B9J08_000822, B9J08_000970, B9J08_001082, B9J08_001137, B9J08_001340, B9J08_002109, B9J08_002203, B9J08_002261, B9J08_002608, B9J08_002611, B9J08_002738, B9J08_002838, B9J08_002876, B9J08_003220, B9J08_003387, B9J08_003471,
B9J08_003480, B9J08_004066, B9J08_004188, B9J08_004339, B9J08_004456, B9J08_004653, B9J08_004902, B9J08_005083, B9J08_005367, B9J08_005564, CDC25, ELM1, RAS1, RHO1, TAO3, XOG1
